# FBL

Organism: Homo sapiens
Source: Harmonizome dataset MSigDB Cancer Gene Co-expression Modules
Set type: co-expressed gene
Association: gene-gene associations by co-expression of genes across collections of microarray samples
Measurement: gene expression by microarray or RNA-seq

fibrillarin. This gene product is a component of a nucleolar small nuclear ribonucleoprotein (snRNP) particle thought to participate in the first step in processing preribosomal RNA. It is associated with the U3, U8, and U13 small nuclear RNAs and is located in the dense fibrillar component (DFC) of the nucleolus. The encoded protein contains an N-terminal repetitive domain that is rich in glycine and arginine residues, like fibrillarins in other species. Its central region resembles an RNA-binding domain and contains an RNP consensus sequence. Antisera from approximately 8% of humans with the autoimmune disease scleroderma recognize fibrillarin. [provided by RefSeq, Jul 2008] (NCBI Entrez Gene Database, 2091)

Genes (262):
UBA2, CCT7, ATP5F1D, EEF1E1, XRCC6, PPIH, CYCS, RPL9, IFT25, RPL13A, RBM10, KPNB1, HMGN1, SET, UTP3, PTGES3, RALY, SF1, RPS15, RPL35A, HSP90AA1, KARS1, RPL17, SNRPA1, BANF1,
RPS23, GPI, SRSF9, RPS12, NDUFV1, EIF3E, EIF3C, SUZ12, AHCY, CYC1, MTIF2, RPL13, PWP1, HSP90AB1, PDAP1, PARK7, RPS29, C1QBP, DDOST, DDX50, RBBP4, UXT, RPL23A, RPS10, RTRAF,
SNRPB, KHDRBS1, RPL22, DEK, NUCLEOLIN, QARS, EIF3K, PMPCB, ILF2, EIF3B, LSM2, TMEM147, COA1, RPL28, SNRPD2, DDX49, CPSF6, RPL37, NUDT1, IDH3B, POLR1D, PHB2, RPS4X, LGTN, RRP1B,
PSMD8, RPS7, SLC7A5P1, MCM2, YBX1, ANAPC5, RBMX, HSPD1, DHX15, RBM15, IMPDH2, RPL14, RPL8, PSMB1, TCERG1, EIF3I, RSL1D1, NOC3L, FIBP, RPL35, PABPN1, RBBP6, TBL3, CBX3, KANSL2,
EXOSC8, HSPA14, COX7C, CDC123, RPL3, VDAC2, AIMP1, RPL29, PPM1G, U2SURP, PUF60, EIF3H, LSM7, CS, RPS20, RPL5, DKC1, RPS25, SERBP1, RPSA, HDGF, HPRT1, HINT1, NME1, NPM1,
SNRPD3, RPL19, SNRPE, BTF3, EIF4H, CLNS1A, RAN, TAF1D, HDAC1, SYNCRIP, HNRNPA2B1, ATP5MC3, EEF1G, NONO, UQCRFS1, PPP2R1A, SRRM1, MRPL16, SNRPA, SF3A2, CCT3, U2AF1, MRPL9, RPS16, CNOT7,
GTF3A, TARDBP, RPS19, UBE2I, UBE2L3, JTB, EIF4A1, SRSF1, POLR3E, NAE1, HNRNPAB, ATP5PO, RPL12, RPL24, HNRNPC, BUB3, RPL38, HNRNPA3, ATP5MC2, SNRNP200, TAF11, RPL36, EIF2S3, TUFM, SRSF10,
DRG1, PRMT1, LYPLA1, SRSF2, RPS3, FBL, PUM3, RNPS1, SRSF7, CSNK2B, EIF4B, RPL32, CCT2, TRIM28, PTMA, UQCRH, EIF3L, DAP3, ILF3, NSUN5, RPS6, HNRNPD, NACA, YWHAQ, H2AZ1,
RPL7A, FAU, NAA38, RBM12, RUVBL2, SLC25A3, RPL27, DOCK3, LSM4, NAP1L1, RPS17, TOMM20, RPL6, APEX1, AURKB, MCM7, PCNA, RAD23A, EIF3D, POLE3, SUMO2, SUMO3, SOD1, HNRNPUL1, NOL7,
POLR2I, HNRNPA1, ST13, HNRNPR, RPS8, RACK1, RPL10A, SRSF3, RPL4, NDUFS3, RPL7, PSMB2, ATP5F1A, PSMB7, DDX39A, EEF1B2, ATXN10, NUP210, TRA2B, HCCS, RPS21, SSBP1, ANP32B, RPL15, RPS2,
FUS, HNRNPF, XPO1, STARD7, RFX5, DIMT1, CCDC59, NOL11, EIF3G, NSA2, ATP5MC1, PPIA

Link: http://www.broadinstitute.org/gsea/msigdb/cards/MORF_FBL
